Organism: Mus musculus
Source: Gene Ontology annotations
Aspect: biological process
Evidence codes: IEA electronic annotation; ISO sequence orthology

Genes annotated directly (2):
- Akt1 (Akt serine/threonine kinase 1): involved in, ISO
- Mapk13 (mitogen-activated protein kinase 13): involved in, IEA; ISO

GO term: cellular response to sorbitol
Any process that results in a change in state or activity of a cell (in terms of movement, secretion, enzyme production, gene expression, etc.) as a result of a sorbitol stimulus.
Identifier: GO:0072709
Synonyms: cellular response to glucitol
Parent terms: is a cellular response to carbohydrate stimulus; is a response to sorbitol
